Gene list: PMC2799800__F1
Species: Homo sapiens
Database: Harmonizome dataset PFOCR Pathway Figure Associations 2023
Description: Scheme of the model for the mammalian cell cycle (Pathway Figure Optical Character Recognition, )
Study: PMC2799800
Link: https://pfocr.wikipathways.org/figures/PMC2799800__F1.html
Set type: pathway

Genes (8):
CDC20, CDH1, CDK1, CDK2, CDK4, CDK5, CDK6, SKP2
